# acrokeratosis verruciformis

Organism: Mus musculus
Source: Alliance of Genome Resources disease annotations
Evidence codes: IEA electronic annotation

A keratosis that has material basis in mutations in the ATP2A2 gene.

Associated genes (1):
- Atp2a2 (ATPase, Ca++ transporting, cardiac muscle, slow twitch 2): implicated via orthology, IEA based on ATP2A2 (Hsa)

Identifier: DOID:0050606
Synonyms: acrokeratosis verruciformis of Hopf; AKV; Hopf acrokeratosis verruciformis; Hopf disease
Parent terms: is a autosomal dominant disease; is a keratosis
